internal globus pallidus
Mus musculus, Enrichr library Allen Brain Atlas

Set type: genes expressed above or below the brain average in a brain structure
Resource: http://www.brain-map.org/

Up-regulated or higher (301):
Abca9, Acbd7, Acer1, Acer3, Adamts4, Adarb2, Adcy10, Adcy5, Adora2a, Alg8, Alk, Amdhd1, Ankrd53, Apol6, Aqp5, Araf, Arhgap23, Aspa, Atp8b3, Aurkc, Bbs10, Bcl11b, Bcr, Birc7, Bmper,
C11ORF74, C11ORF94, C18ORF8, C19ORF38, C3ORF70, C6ORF201, Ca12, Caps2, Carhsp1, Ccdc116, Ccdc27, Ccl20, Ccnj, Cd44, Cd5, Cd9, Cdc42ep2, Cenpw, Cetn2, Chst3, Clca2, Cldn11, Clic4, Coch, Comt,
Cpa3, Cpne5, Crabp1, Creb5, Crisp2, Csrp1, Cstf3, Ctrc, Cxcr4, Cyp11a1, Cyth2, Dbndd2, Dcbld2, Dhrs13, Dhx30, Dlx6, Dock10, Drd1, Drd2, Ebf4, Ecel1, Eif2a, Elfn1, Emx2, Enpp6,
Ergic2, Esrrg, Evi2a, Evx2, Ezr, F5, Fabp4, Fbxl8, Ffar2, Flrt3, Foxi2, Frmd8, Gabrd, Gabrg1, Gad1, Gad2, Galnt6, Gamt, Gbx1, Gna12, Gnal, Golga7, Gpr17, Gpr6, Gpr83,
Gpr88, Gprin3, Gpx1, Gsg1, Gsn, Gtf3a, Hexb, Htr1b, Htr7, Hus1b, Hydin, Ifng, Igfals, Ikzf2, Il27ra, Il36g, Il5ra, Inf2, Isl1, Isoc1, Itga5, Itk, Kcna4, Kcnj2, Kcnq5,
Kdm3a, Kprp, Lancl3, Lef1, Lhx6, Lingo3, LOC728637, Lrrtm4, Lss, Ltv1, Lzic, Mageb5, Magi3, Man1a, Mboat1, Mcam, Mcoln2, Mdfi, Med20, Megf10, Meis2, Mmp12, Mme, Mn1, Mnx1, Mobp,
Mpzl1, Mrps16, Mthfd2l, Mtrr, Mybph, Myo15a, Myo1d, Naglu, Nanog, Nanos1, Napsa, Nat8, Ncaph, Ngfr, Npc2, Npepl1, Nphp1, Nr1i3, Ntrk1, Olfml1, Olig1, Opalin, Or10v1, Or5a1, Or6a2,
OR7C1, Otop3, Otos, Otud7b, Pard3, Pbx1, Pcdhb3, Pdcd1, Pde10a, Pde1c, Pde7b, Pdyn, Pgm5, Pheta2, Pigb, Plcxd3, Plekhb1, Plekhg1, Poli, Polr1f, Ppp1r14a, Ppp1r16b, Ppp1r2, Prrt4, Prss41,
Prss46, Ptchd3, Rab31, Rab3d, Ramp3, Rasd2, Rasgrp4, Rasl11a, REG1B, Rem2, Rgs2, Rgs20, Rgs9, Rhoh, Ric8b, Riok2, Rpgr, Rtkn, S100g, Samd5, Sap30bp, Scfd2, Scin, Scn5a, Scube3,
Sdf2l1, Sdhc, Sema3c, Sema3e, Sema4d, Senp2, Serpina9, Sertad4, Sgk1, Sgk2, Sgms2, Slc16a8, Slc17a8, Slc23a1, Slc25a13, Slc25a26, Slc28a3, Slc3a1, Slc40a1, Slc44a1, Slc4a5, Slc5a7, Smagp, Sowaha, Sox10,
Spast, Speg, Spg7, Spn, Spsb2, Sra1, Stard9, Stk26, Strn, Surf6, Syce1, Sytl4, Tab3, Tac2, Tacr1, Tbc1d8, Tcp11x2, Tdrd1, Tmem164, Tmem8b, Tmprss11d, Tnip3, Tnni1, Tomm70a, Tprg1,
Traip, Trim42, Trim59, Trim65, Trmt2b, Trpm1, Trpc7, Tspan2, Ucma, Ucn3, Ufsp1, Unc5b, Vangl1, Vegfc, Wdr5, Wdr64, Wfdc5, Wfs1, Wipi1, Wnt3a, Zfp641, Zfp667, ZNF189, ZNF623, Zp2

Down-regulated or lower (300):
Ptrh2, Gata3, Rsu1, Ghr, Sh2d1b1, Hcrtr1, Slc25a24, Kcnmb1, Xcl1, Grm2, Ints8, Folr2, Lmna, Ntf5, Lctl, Aifm3, Bok, Akr1d1, Klhl14, Mast1, Thap1, Smoc1, Tubgcp4, Pxmp4, Dpm2,
Myb, Borcs5, Map2k2, Slc19a2, Lyrm1, Snx11, Sla, Barx2, Palm3, Nubp2, Tars1, Ltc4s, Dram1, Sprr1a, Det1, Yars2, Eif3k, Bex3, Rbm17, Srp68, Hoxc6, Ets1, Lat2, P3h1, Ros1,
Dcdc2a, Ccdc28b, Kat8, Nr1d1, Slc38a4, Mmp9, Spef1, Nufip1, Fibin, Mars2, Dpm3, Letmd1, Trmt6, Cspp1, Zbtb24, Npr2, Hnf4a, Entr1, Usp15, Wfikkn1, Pla2g10, Msl1, Ssbp3, Cubn, Gtf3c2,
Phospho2, Hyls1, Bbox1, Hao2, Ubr1, Dennd3, Fgf23, Rhbdf1, Hspa14, Ift81, Eps8l3, Vangl2, Mmaa, Prnp, Fam170b, Dppa4, Map2k3, Slc7a6os, Slit2, Pak1ip1, Fundc1, Slc35d1, Klhl34, Tor1a, Elp2,
Fut4, Kcnj6, Tbc1d8b, Syce3, Emilin2, Cpsf4l, Lsm2, Jaml, Kdm6a, Tbck, Pak4, Abt1, Csnk1g2, Camta2, Gimap4, Atg7, Scp2, Galns, Zfp628, Pcdhac1, Sell, Dmtf1, Cimip2b, Zfp608, Ptcra,
Dnaaf5, Tmed3, Igfbp5, UGT2B28, Alkbh3, Rabl3, Clybl, Gle1, Ttl, Cd3g, Bdnf, Bcl10, Cnih2, Erc1, Cog5, Tlx2, Tymp, Hoxb6, Ift54, Usp21, Nxph4, Psme3, Cxcr2, Trib1, Adamts2,
Emg1, Hecw1, C17ORF74, Haus8, Rbp7, Uggt2, Gng3, Chtf18, Mrgprg, Foxa1, Pcsk2, Rfx1, Gba1, Ddx55, Gpr180, Kdm2b, SULT1C3, Vkorc1, Cdh24, Cept1, Yipf2, Adcy7, Zcchc2, Mccc1, Mier3,
Tmem9b, Nvl, Polr2a, Cdk2ap1, Casr, Nrn1, Plk5, Scamp4, Dydc2, Bin3, Ccne2, Pcsk1, Ralb, Rbm38, B3gnt7, Arhgap15, Susd3, Hacd1, Dgke, Cnrip1, C8ORF37, Hsd3b7, Arhgdig, Srd5a3, Psmf1,
Slc38a7, Cebpg, Tram2, Ccl17, Fcho2, Crlf2, Fam81b, Clint1, Socs3, Clec1a, Bckdk, Rnf144a, Gata2, Rxylt1, Pde3b, Impg1, Chfr, H13, Golga5, Polr3k, Ubash3a, Ctf1, Fam53c, Pcbd2, Fth1,
Dis3, Cyp2e1, Rps10, Dcp1b, Hck, Slc67a2, NAT6, Tnn, Utp3, Slc61a1, Kirrel2, Dtx1, Pgc, Zfp661, Slc5a1, Nudcd2, Exosc4, Hdac7, Arid5b, Prkn, Susd2, Prmt7, Tat, Cetn3, Wnt4,
Hes1, Rbpj, Adcyap1, Trmt11, Dctd, Dusp4, Med1, Ndufb4, Cyp7a1, Nrg4, Apoc2, Specc1l, Fam98b, Cnot4, Ppih, Sec24b, Daxx, Sarm1, Ints12, Tcea3, Ntrk3, Ephb3, Hexim2, Tmem150c, Mapk11,
Cdkn1a, Grp, Dand5, Ppm1g, Slc22a2, Pik3ap1, Dnase1l1, Kcnh8, Tgfb1, Dmbx1, Lztfl1, Ccdc97, Uap1l1, Adamts17, Fastkd5, C2ORF42, Nkg7, Brca2, Kctd21, Pkd2l1, Bmp10, Snrnp35, Slc16a10, Upf2, Sowahb
